Organism: Homo sapiens
Source: Enrichr library Rare Diseases GeneRIF ARCHS4 Predictions
Set type: genes associated with a disease
Resource: https://www.ncbi.nlm.nih.gov/gene/about-generif

Genes (200):
ATP10B, DNAH9, PIWIL1, FAM47E, PDE6A, CCDC30, FAM217A, CH17-60O17.11, PKD1L2, CCDC125, GK5, IZUMO2, GOLGA2P5, ODF2L, SPAG11A, AP002962.1, HAP1, CA5A, FAM221A, RP11-504P24.3, PTPN3, SECISBP2, LINC02898, OR11A1, RP11-1348G14.1,
CNIH3, EFCAB12, TEX9, EIF5A2, KCNJ16, GTF2IP7, RP11-536C10.3, POTEC, LRRC61, AGMO, RP5-1000K24.2, TRAPPC3L, C2orf81, LRRC49, FRK, METTL16, CYP46A1, ZNF70, ADGB, RP11-574M7.1, ATP1B1, GSTO2, RP11-83M16.4, PTH, ZBED10P,
USHBP1, INO80C, AKR1B15, AC093642.5, CFAP97D1, GBP6, LINC00933, ENPP7P11, PRSS27, IPMK, DHODH, HTN1, KCNV1, AP006285.1, STPG2, TOGARAM2, MAB21L4, LRRC74B, NOTO, FMO9P, RP11-15E1.6, CEP112, PLPP2, MCF2L2, FAM228B,
IGHVII-44-2D, CCDC144BP, RP11-455G16.1, OLA1P3, MYCBPAP, ZNF471, CFB, LSM3P2, RP11-433O3.1, AL023806.1, ARSH, TSLIG3C, FBXW12, FAM204A, VPS26AP1, P2RX5-TAX1BP3, DOCK8-AS1, ZBTB8B, HMGB1P25, OR2T3, PANX3, CFAP69, ZNF716, CYB5R5, RP11-307A17.2,
ADAM32, YWHAQP5, POLN, ZNF233, NWD1, ATXN2, TMEM212, TRIM73, CCDC144CP, KRT8P8, EFCAB6, HCAR1, CGB2, BRS3, CCDC162P, SF3A3P2, FBXO48, LHFPL5, CCDC169, SPDYE8, ARHGAP28, DNAH2, RP11-749H20.3, TPH2, TCF23,
PCDHGA8, EFHC1, CCDC122, LRRC36, SYT12, INSL6, BSPRY, PSMA6P4, HSD17B2, RP11-757C15.4, ABCA13, CLLU1, GLIPR1L2, DNAH3, CDH7, CTC-281F24.3, SPATA17, NXNL2, SPATA6L, C2orf92, AP4S1, DIS3L2, CHGA, PHTF1, ATP8B3,
KCNE4, LDHAL6CP, FBXO15, CFAP20DC, SCART1, AC007875.2, MORN3, RP11-64D22.1, RP11-566K19.12, KIAA2012, PLIN5, GCM2, AC109815.2, MTRFR, ABCA9, STPG1, ZC3H11D, SPDYE11, EPPIN, RP11-77H9.1, FUT2BP, RP11-160N1.11, CAPS2, EFCAB3, AP3B2,
TCN1, AC008072.1, OPRM1, HTN3, RP11-261B23.2, SPACA6, CHST6, AP006285.2, NPFFR1, CFAP221, CNR2, STMND1, ZNF99, SLC14A2, RP4-730K3.3, IQCF3, COL6A6, DNAH11, SPDYE9, SPATA31D4, FLJ42102, ZNF702P, CASR, RP11-747H12.7, LIPT2

Gene set: Spondylocostal dysostosis 2
